Organism: Homo sapiens
Source: Harmonizome dataset Guide to Pharmacology Protein Ligands of Receptors
Set type: ligand (protein)
Association: receptor-ligand (protein) associations by expert curation
Measurement: association by literature curation

Genes (1):
- GIPR (gastric inhibitory polypeptide receptor)

Set: GIP
gastric inhibitory polypeptide. This gene encodes an incretin hormone and belongs to the glucagon superfamily. The encoded protein is important in maintaining glucose homeostasis as it is a potent stimulator of insulin secretion from pancreatic beta-cells following food ingestion and nutrient absorption. This gene stimulates insulin secretion via its G protein-coupled receptor activation of adenylyl cyclase and other signal transduction pathways. It is a relatively poor inhibitor of gastric acid secretion. [provided by RefSeq, Jul 2008] (NCBI Entrez Gene Database, 2695)
Link: http://www.guidetopharmacology.org/GRAC/LigandDisplayForward?ligandId=2695
